Organism: Homo sapiens
Source: Enrichr library PFOCR Pathways 2023
Set type: genes read from a pathway figure of a published paper
Resource: https://pfocr.wikipathways.org/

Genes (9):
- IL10 (interleukin 10)
- IL21 (interleukin 21)
- IL21R (interleukin 21 receptor)
- CD28 (CD28 molecule)
- JAK3 (Janus kinase 3)
- CD80 (CD80 molecule)
- CD40 (CD40 molecule)
- BCR (BCR activator of RhoGEF and GTPase)
- STAT3 (signal transducer and activator of transcription 3)

Gene set: PMC3927127 F2
Study: PMC3927127
